Organism: Homo sapiens
Source: miEAA, NPInter mature

microRNAs (9):
- hsa-miR-379-3p
- hsa-miR-589-3p
- hsa-miR-151a-3p
- hsa-miR-493-3p
- hsa-miR-151b
- hsa-miR-7-2-3p
- hsa-miR-767-3p
- hsa-miR-1269a
- hsa-miR-125b-5p

microRNA set: MTRF1L
